Compound: PD008375
Species: Homo sapiens
Database: Probes & Drugs

Targets (40):
- AKT2 (AKT serine/threonine kinase 2): biochemical pActivity 5.1
- AKT3 (AKT serine/threonine kinase 3): biochemical pActivity 5.4
- AURKB (aurora kinase B): biochemical pActivity 5.6
- CDC42BPA (CDC42 binding protein kinase alpha): biochemical pActivity 5.4
- CDK1 (cyclin dependent kinase 1): biochemical pActivity 6.0
- CDK2 (cyclin dependent kinase 2): biochemical pActivity 6.2
- CDK5 (cyclin dependent kinase 5): biochemical pActivity 6.8
- CHEK1 (checkpoint kinase 1): biochemical pActivity 5.8
- CSNK1D (casein kinase 1 delta): biochemical pActivity 6.9
- DAPK3 (death associated protein kinase 3): biochemical pActivity 6.5
- DYRK1A (dual specificity tyrosine phosphorylation regulated kinase 1A): biochemical pActivity 5.8
- FLT3 (fms related receptor tyrosine kinase 3): biochemical pActivity 5.8
- FLT4 (fms related receptor tyrosine kinase 4): biochemical pActivity 5.8
- GSK3A (glycogen synthase kinase 3 alpha): biochemical pActivity 6.9
- GSK3B (glycogen synthase kinase 3 beta): biochemical pActivity 5.6
- IRAK4 (interleukin 1 receptor associated kinase 4): biochemical pActivity 5.6
- KDR (kinase insert domain receptor): biochemical pActivity 5.6
- LIMK1 (LIM domain kinase 1): biochemical pActivity 6.2
- LYN (LYN proto-oncogene, Src family tyrosine kinase): biochemical pActivity 5.8
- MAPK1 (mitogen-activated protein kinase 1): biochemical pActivity 7.1
- MAPK10 (mitogen-activated protein kinase 10): biochemical pActivity 8.75
- MAPK12 (mitogen-activated protein kinase 12): biochemical pActivity 6.0
- MAPK13 (mitogen-activated protein kinase 13): biochemical pActivity 5.7
- MAPK14 (mitogen-activated protein kinase 14): biochemical pActivity 8.4
- MAPK8 (mitogen-activated protein kinase 8): biochemical pActivity 8.05
- MAPK9 (mitogen-activated protein kinase 9): biochemical pActivity 7.7
- MARK3 (microtubule affinity regulating kinase 3): biochemical pActivity 5.5
- PAK1 (p21 (RAC1) activated kinase 1): biochemical pActivity 5.7
- PIM1 (Pim-1 proto-oncogene, serine/threonine kinase): biochemical pActivity 5.9
- PIM2 (Pim-2 proto-oncogene, serine/threonine kinase): biochemical pActivity 6.9
- PLK4 (polo like kinase 4): biochemical pActivity 5.8
- PRKAA1 (protein kinase AMP-activated catalytic subunit alpha 1): biochemical pActivity 5.5
- PRKACA (protein kinase cAMP-activated catalytic subunit alpha): biochemical pActivity 6.1
- PRKCD (protein kinase C delta): biochemical pActivity 6.0
- PRKCG (protein kinase C gamma): biochemical pActivity 5.6
- PRKCZ (protein kinase C zeta): biochemical pActivity 5.4
- PRKD2 (protein kinase D2): biochemical pActivity 8.1
- ROCK1 (Rho associated coiled-coil containing protein kinase 1): biochemical pActivity 5.6
- SGK2 (serum/glucocorticoid regulated kinase 2): biochemical pActivity 5.5
- STK3 (serine/threonine kinase 3): biochemical pActivity 5.7
